# amino acid binding (GO:0016597)

Organism: Danio rerio
Source: FishEnrichr library GO Molecular Function 2018
Set type: genes annotated to a Gene Ontology molecular function

Genes (17):
glra4a, nags, gprc6a, glra1, sesn2, ddah2, aars1, glra4b, glra3, glrba, gclc, glrbb, si:zfos-80g12, aars2, glra2, sesn3, sesn1
